# ABalapapapap

Organism: Caenorhabditis elegans
Source: WormBase anatomy annotations

embryonic cell

Genes expressed here (3):
- egl-18 (Putative transcription factor egl-18): WBPaper00004833
- elt-6 (Transcription factor elt-6): WBPaper00004833
- hcp-3 (Histone H3-like centromeric protein hcp-3): uncertain, WBPaper00005281

Identifier: WBbt:0006365
Parent terms: is a apoptotic cell; is a embryonic cell
